Set: Cell cycle
Species: Homo sapiens
Database: Harmonizome dataset WikiPathways Pathways 2024
Description: The progression of biochemical and morphological phases and events that occur in a cell during successive cell replication or nuclear replication events. Canonically, the cell cycle comprises the replication and segregation of genetic material followed by the division of the cell, but in endocycles or syncytial cells nuclear replication or nuclear division may not be followed by cell division. (Gene Ontology, GO_0007049)
Link: https://www.wikipathways.org/pathways/WP179.html
Set type: pathway
Association: protein-pathway associations from curated pathways
Measurement: association by literature curation

Genes (120):
- CCNA2 (cyclin A2)
- CDC14A (cell division cycle 14A)
- HDAC2 (histone deacetylase 2)
- MCM7 (minichromosome maintenance complex component 7)
- TP53 (tumor protein p53)
- CDC25B (cell division cycle 25B)
- E2F1 (E2F transcription factor 1)
- MCM6 (minichromosome maintenance complex component 6)
- CDKN1C (cyclin dependent kinase inhibitor 1C)
- MAD2L2 (mitotic arrest deficient 2 like 2)
- SMAD3 (SMAD family member 3)
- TFDP1 (transcription factor Dp-1)
- ORC2 (origin recognition complex subunit 2)
- RBL1 (RB transcriptional corepressor like 1)
- CDKN1B (cyclin dependent kinase inhibitor 1B)
- E2F5 (E2F transcription factor 5)
- YWHAQ (tyrosine 3-monooxygenase/tryptophan 5-monooxygenase activation protein theta)
- MCM5 (minichromosome maintenance complex component 5)
- MCM2 (minichromosome maintenance complex component 2)
- YWHAH (tyrosine 3-monooxygenase/tryptophan 5-monooxygenase activation protein eta)
- YWHAB (tyrosine 3-monooxygenase/tryptophan 5-monooxygenase activation protein beta)
- CCNB3 (cyclin B3)
- ANAPC11 (anaphase promoting complex subunit 11)
- CHEK2 (checkpoint kinase 2)
- SMC3 (structural maintenance of chromosomes 3)
- GADD45B (growth arrest and DNA damage inducible beta)
- WEE1 (WEE1 G2 checkpoint kinase)
- SMC1B (structural maintenance of chromosomes 1B)
- ORC3 (origin recognition complex subunit 3)
- ABL1 (ABL proto-oncogene 1, non-receptor tyrosine kinase)
- MYC (MYC proto-oncogene, bHLH transcription factor)
- YWHAZ (tyrosine 3-monooxygenase/tryptophan 5-monooxygenase activation protein zeta)
- PTTG1 (PTTG1 regulator of sister chromatid separation, securin)
- CDK1 (cyclin dependent kinase 1)
- CDK2 (cyclin dependent kinase 2)
- ANAPC1 (anaphase promoting complex subunit 1)
- ANAPC4 (anaphase promoting complex subunit 4)
- CDKN2A (cyclin dependent kinase inhibitor 2A)
- TGFB2 (transforming growth factor beta 2)
- SMC1A (structural maintenance of chromosomes 1A)
- ANAPC13 (anaphase promoting complex subunit 13)
- CCND3 (cyclin D3)
- RAD21 (RAD21 cohesin complex component)
- CDC25A (cell division cycle 25A)
- YWHAE (tyrosine 3-monooxygenase/tryptophan 5-monooxygenase activation protein epsilon)
- E2F3 (E2F transcription factor 3)
- TGFB3 (transforming growth factor beta 3)
- SMAD4 (SMAD family member 4)
- TGFB1 (transforming growth factor beta 1)
- CDC7 (cell division cycle 7)
- SFN (stratifin)
- CUL1 (cullin 1)
- CDC14B (cell division cycle 14B)
- CDC27 (cell division cycle 27)
- PLK1 (polo like kinase 1)
- CCNH (cyclin H)
- PRKDC (protein kinase, DNA-activated, catalytic subunit)
- SKP2 (S-phase kinase associated protein 2)
- GADD45A (growth arrest and DNA damage inducible alpha)
- ANAPC7 (anaphase promoting complex subunit 7)
- FZR1 (fizzy and cell division cycle 20 related 1)
- PTTG2 (pituitary tumor-transforming 2)
- EP300 (EP300 lysine acetyltransferase)
- CDC6 (cell division cycle 6)
- E2F4 (E2F transcription factor 4)
- TFDP2 (transcription factor Dp-2)
- GADD45G (growth arrest and DNA damage inducible gamma)
- STAG1 (STAG1 cohesin complex component)
- ESPL1 (extra spindle pole bodies like 1, separase)
- CDKN2D (cyclin dependent kinase inhibitor 2D)
- PKMYT1 (protein kinase, membrane associated tyrosine/threonine 1)
- BUB3 (BUB3 mitotic checkpoint protein)
- MCM4 (minichromosome maintenance complex component 4)
- SKP1 (S-phase kinase associated protein 1)
- STAG2 (STAG2 cohesin complex component)
- CDK6 (cyclin dependent kinase 6)
- CDC25C (cell division cycle 25C)
- CDK4 (cyclin dependent kinase 4)
- ATM (ATM serine/threonine kinase)
- TTK (TTK protein kinase)
- RB1 (RB transcriptional corepressor 1)
- CDC16 (cell division cycle 16)
- ORC6 (origin recognition complex subunit 6)
- CCNE1 (cyclin E1)
- CCND2 (cyclin D2)
- ORC4 (origin recognition complex subunit 4)
- ZBTB17 (zinc finger and BTB domain containing 17)
- ORC1 (origin recognition complex subunit 1)
- CHEK1 (checkpoint kinase 1)
- BUB1 (BUB1 mitotic checkpoint serine/threonine kinase)
- RBL2 (RB transcriptional corepressor like 2)
- MAD1L1 (mitotic arrest deficient 1 like 1)
- ANAPC10 (anaphase promoting complex subunit 10)
- CCNB1 (cyclin B1)
- CCNA1 (cyclin A1)
- GSK3B (glycogen synthase kinase 3 beta)
- CDKN2B (cyclin dependent kinase inhibitor 2B)
- CDC23 (cell division cycle 23)
- WEE2 (WEE2 oocyte meiosis inhibiting kinase)
- RBX1 (ring-box 1)
- ORC5 (origin recognition complex subunit 5)
- ANAPC2 (anaphase promoting complex subunit 2)
- CDC45 (cell division cycle 45)
- CDKN2C (cyclin dependent kinase inhibitor 2C)
- YWHAG (tyrosine 3-monooxygenase/tryptophan 5-monooxygenase activation protein gamma)
- MCM3 (minichromosome maintenance complex component 3)
- E2F2 (E2F transcription factor 2)
- SMAD2 (SMAD family member 2)
- CDC20 (cell division cycle 20)
- CDKN1A (cyclin dependent kinase inhibitor 1A)
- CDK7 (cyclin dependent kinase 7)
- ATR (ATR checkpoint kinase)
- CCNE2 (cyclin E2)
- PCNA (proliferating cell nuclear antigen)
- HDAC1 (histone deacetylase 1)
- ANAPC5 (anaphase promoting complex subunit 5)
- CCND1 (cyclin D1)
- CCNB2 (cyclin B2)
- DBF4 (DBF4-CDC7 kinase regulatory subunit)
- MDM2 (MDM2 proto-oncogene)
